Phenotype: chemical compound accumulation: increased (S-adenosyl-L-homocysteine)
Species: Saccharomyces cerevisiae S288C
Database: Saccharomyces Genome Database phenotype annotations
Parent terms: is a chemical compound accumulation: increased

Genes whose perturbation gives this phenotype (1):
- SAH1 (adenosylhomocysteinase): null, classical genetics, 13-fold increase in the levels of SAH in the null mutant PMID:42220211
